Organism: Homo sapiens
Source: Harmonizome dataset NURSA Protein Complexes
Set type: protein complex
Association: protein-protein complex associations by identification of protein in complex recovered using IP-MS
Measurement: protein complex by immuno-precipitation followed by mass spectrometry

Genes (201):
SEPTIN2, DDB1, MED12, SPEN, NONO, GTF2I, NOLC1, POLR1B, TOP2B, FASN, HSP90AB1, LDHA, GPS2, STAT6, TBL1XR1, ACTG2, HSPA1B, DSP, HNRNPU, TRRAP, SMC3, ANXA2, HDAC2, RIF1, TKT,
CLASP2, WDR91, TCOF1, TOP1, HNRNPR, SPTBN1, TUBB2A, SEC23A, POLR2H, HSPA6, NDRG1, TUBB, FIP1L1, SUPT6H, NUP35, TUBB4B, RFC3, SCARB1, LMNA, ACTG1, ENO1, EWSR1, CCAR2, MYH11, SF3B3,
SHMT1, TUBB6, ARHGEF2, TUBB7P, ANXA1, PPP1R10, NPTX1, HNRNPA0, TBL1X, GAPDH, DYNC1H1, RBM25, CKAP5, IQGAP1, POLR2B, PRKDC, H1-1, PTBP1, MIDEAS, SEPTIN9, KIF11, H2BC10, DNTTIP1, HMG20B, USP17L2,
EXOSC6, RACGAP1, FOXK1, HNRNPA2B1, SEC24C, EFTUD2, NIPBL, SCAF4, GATAD2A, POLDIP3, METTL13, KIF23, SIN3A, DCD, PCBP2, ETFDH, CHD4, WIZ, NCOR2, RFC2, PCBP3, HNRNPK, DDX5, PRPF40A, RAVER1,
PRPF8, DACT1, FLNA, U2AF1, TRIM28, SCAF11, EIF4A1, EEF1A2, HSPA1L, MKI67, RCOR1, POLR1A, TFG, KPNB1, HSPD1, ABCF1, FLG2, HNRNPA1, SUPT16H, SMC1A, RPLP0, TPI1, SPTAN1, DNAJA1, NCOR1,
RPS27A, WDHD1, SNRNP200, HSPB1, RAD50, JUP, KHSRP, POLR2C, HSPA8, HNRNPAB, ACTC1, PCBP1, HSPA9, DIDO1, OR2A12, CDSN, TBL3, KIFC3, TUBA1C, EIF2S1, DHX9, MVP, CAPRIN1, RPL31, RPS2,
HCFC1, HRNR, TUBA3E, HSPA5, ALDOA, GAB1, HSP90AA1, EIF4A2, PARP1, S100A9, VIM, MTA2, HNRNPC, RPS3, MED23, SFPQ, MAD1L1, SYNCRIP, C4B, TARDBP, TPR, TOP2A, NUMA1, MAPRE1, ZNF431,
HSPA2, SEPTIN7, PSPC1, EPRS1, CPSF6, DDX17, HNRNPA3, CLTC, RARS1, POLR2A, EEF1A1, GTF3C2, SEC16A, MTCL1, WDR36, KDM1A, MTREX, TBL1Y, MATR3, EML3, HDAC3, HDAC1, RBM39, ANKRD11, ZBED1,
HNRNPF

Set: BL2587 (NCOR2)
